negative regulation of T cell mediated immunity
Homo sapiens, Gene Ontology annotations

Any process that stops, prevents, or reduces the frequency, rate, or extent of T cell mediated immunity.

Identifier: GO:0002710
Synonyms: down regulation of T cell mediated immunity; down-regulation of T cell mediated immunity; downregulation of T cell mediated immunity; negative regulation of T lymphocyte mediated immunity; negative regulation of T-cell mediated immunity; negative regulation of T-lymphocyte mediated immunity
Parent terms: is a negative regulation of lymphocyte mediated immunity; is a regulation of T cell mediated immunity; is a negative regulation of adaptive immune response based on somatic recombination of immune receptors built from immunoglobulin superfamily domains
Regulates: negatively regulates T cell mediated immunity
Child terms with annotated genes: negative regulation of T cell mediated cytotoxicity (8); negative regulation of T cell cytokine production (13); negative regulation of T cell mediated immune response to tumor cell (8)
Aspect: biological process
Evidence codes: IDA direct assay

Genes annotated directly (1):
- CD80 (CD80 molecule): involved in, IDA PMID:11015443

Further genes annotated to more specific terms (29):
- ARG1 (arginase 1)
- TBX21 (T-box transcription factor 21)
- IFNB1 (interferon beta 1)
- PTPRC (protein tyrosine phosphatase receptor type C)
- MAPK3 (mitogen-activated protein kinase 3)
- TNFRSF14 (TNF receptor superfamily member 14)
- LILRB1 (leukocyte immunoglobulin like receptor B1)
- FCGR2B (Fc gamma receptor IIb)
- CEACAM1 (CEA cell adhesion molecule 1)
- SLAMF1 (signaling lymphocytic activation molecule family member 1)
- IL4I1 (interleukin 4 induced 1)
- KLRD1 (killer cell lectin like receptor D1)
- PDCD1 (programmed cell death 1)
- LAG3 (lymphocyte activating 3)
- HLA-F (major histocompatibility complex, class I, F)
- LILRB4 (leukocyte immunoglobulin like receptor B4)
- SMAD7 (SMAD family member 7)
- KLRC1 (killer cell lectin like receptor C1)
- HFE (homeostatic iron regulator)
- IFNA2 (interferon alpha 2)
- FOXP3 (forkhead box P3)
- UFL1 (UFM1 specific ligase 1)
- AHR (aryl hydrocarbon receptor)
- CD274 (CD274 molecule)
- USP5 (ubiquitin specific peptidase 5)
- BTLA (B and T lymphocyte associated)
- HLA-G (major histocompatibility complex, class I, G)
- NCKAP1L (NCK associated protein 1 like)
- XCL1 (X-C motif chemokine ligand 1)
